Transcription factor: Zfp62 (zinc finger protein 62)
Species: Mus musculus
Database: DoRothEA, low-confidence levels D and E
Confidence scale: A (highest, curated) to E (lowest, predicted from motifs or co-expression)

Confidence E, positive mode of regulation (348):
0610030E20Rik, 1110059E24Rik, 1700016H13Rik, 1700030K09Rik, 3110040N11Rik, 4933427D14Rik, Aasdh, Abcc5, Acad10, Acad12, Acbd6, Acyp1, AI597479, Alg6, Alms1, Anapc4, Ankzf1, Ap3m2, Ap4b1, Arl6ip6, Atf7ip, Atm, Bbs10, Bcs1l, Bhlhb9,
Birc2, Bivm, Brd10, Brd8, Brd8dc, Bub3, C2cd3, C2cd5, C330018D20Rik, Cad, Carnmt1, Casp8ap2, Ccdc14, Ccdc61, Ccdc66, Ccdc90b, Cdk13, Cep135, Cep290, Cep43, Cept1, Cetn3, Cfdp1, Chml, Chtop,
Clk2, Cnot10, Cog4, Commd3, Cops5, Cpox, Creb3l4, Cspp1, Cuzd1, Cwc15, Dcaf17, Dcp1b, Ddx55, Denr, Dhps, Dmtf1, Dmtf1l, Dnaaf10, Dnal4, Dnase1, Dph5, Dzip3, E2f5, Eed, Eif2d,
Elmod3, Epm2aip1, Ercc5, Ercc6, Eri2, Esco1, Exosc3, Fam111a, Fam149b, Fam185a, Fan1, Fancl, Fbxo22, Fbxo48, Fignl1, Fkbp15, Fnta, Fpgt, Fra10ac1, Gdf9, Gin1, Gle1, Gmpr2, Gopc, Gpatch1,
Gpbp1, Gtpbp10, Hars2, Haus3, Haus4, Hdac1, Heatr6, Hemk1, Hemk2, Hinfp, Hp1bp3, Hps3, Ice2, Ift74, Ift80, Ing4, Ino80e, Ints4, Ints8, Invs, Itfg2, Jrk, Jrkl, Kctd7, Khdc4,
Kin, Klhl12, Klhl9, Kmt5b, Ldah, Leprotl1, Lhx4, Lias, Lipt1, Lrp11, Lrrc37a, Lyrm7, Map3k4, Mcee, Mcm9, Mcmdc2, Med28, Mettl18, Mettl25, Mff, Mis12, Mitd1, Mks1, Mlh3, Mms19,
Mphosph8, Mplkip, Mrfap1, Mrpl46, Mrps31, Msh2, Mtap, Mterf1a, Mterf1b, Mterf4, Mto1, Nae1, Napepld, Ncbp1, Nfrkb, Nfxl1, Nfya, Nme6, Nol8, Nsun6, Nvl, Oma1, Orc4, Osgepl1, Pabir2,
Pan2, Parp16, Paxip1, Pcgf1, Pcmtd2, Pdcd7, Pex1, Phc1, Phf14, Phf6, Pibf1, Plekha8, Pms1, Poc5, Polg2, Polh, Ppid, Ppip5k1, Ppp1r3e, Prepl, Primpol, Prpsap2, Ptcd2, Ptcd3, Ptgr2,
Ptgr3, Pura, Pus7l, Pwwp2a, Pygo2, R3hcc1l, Rabl2, Rbm12b1, Rbm12b2, Rbm22, Rbm41, Rbm4b, Rccd1, Rchy1, Reps1, Resf1, Rfesd, Rgl2, Rgs17, Rmnd1, Rnasel, Rnf170, Rsl1, Rsrp1, Sass6,
Scai, Scyl3, Setd4, Setdb1, Setdb2, Sh2b1, Sirt5, Skp2, Slc35e2, Slf2, Smarcad1, Smg1, Smg7, Smug1, Snapc3, Snrnp48, Sp110, Spef2, Spg11, Spice1, Spout1, Srsf1, Srsf6, Supt20, Swt1,
Tamm41, Tbc1d24, Tceanc, Tceanc2, Tefm, Tex9, Tfap4, Tfb1m, Tfcp2, Tgds, Thnsl1, Tia1, Timm21, Tlr5, Tmco6, Tmem107, Tmem218, Tmem254, Tmem260, Tmem42, Tmem68, Tra2a, Trim52, Trim68, Trmt10b,
Trmt13, Ttc14, Ttc5, Ttc9c, Tubd1, U2surp, Ube3b, Unk, Upf1, Upf3b, Vps50, Wdr5b, Wdr89, Zbtb1, Zbtb14, Zbtb26, Zc3h11a, Zc3h8, Zcchc9, Zfc3h1, Zfp14, Zfp182, Zfp248, Zfp260, Zfp273,
Zfp280d, Zfp286, Zfp322a, Zfp397, Zfp429, Zfp455, Zfp456, Zfp457, Zfp493, Zfp512, Zfp558, Zfp58, Zfp59, Zfp595, Zfp60, Zfp605, Zfp606, Zfp607a, Zfp607b, Zfp623, Zfp626, Zfp637, Zfp638, Zfp647, Zfp691,
Zfp708, Zfp72, Zfp738, Zfp78, Zfp780b, Zfp790, Zfp85, Zfp850, Zfp87, Zfp872, Zfp874a, Zfp874b, Zfp879, Zfp90, Zfp953, Zfy1, Zfy2, Zkscan3, Zkscan4, Zkscan7, Zmym1, Znhit3, Zscan26
